Organism: Drosophila melanogaster
Source: FlyEnrichr library GO Biological Process 2018
Set type: genes annotated to a Gene Ontology biological process

Genes (19):
ACC bmm CG1271 CG17646 CG8298 crc dob FASN1 Gk1 Gk2 Gnpat Hsl Lpin Lsd-1 mdy mino pdgy schlank Thor

Set: triglyceride metabolic process (GO:0006641)
